Organism: Homo sapiens
Source: Rat Genome Database disease ontology annotations
Evidence codes: IAGP association of genotype and phenotype; ISS sequence or structural similarity

Genes annotated directly (3):
- BRD4 (bromodomain containing 4): IAGP from ClinVar PMID:25741868
- NIPBL (NIPBL cohesin loading factor): IAGP from ClinVar; IAGP from OMIM; IAGP from ClinVar PMID:15146185; 31 more
- RAD21 (RAD21 cohesin complex component): IAGP from ClinVar PMID:25741868

Genes annotated directly: IAGP from ClinVar (4):
SMC3, TAF6, SMC1A, KMT2A

Disease: Cornelia de Lange syndrome 1
A Cornelia de Lange syndrome characterized by facial dysmorphism, including low anterior hairline, arched eyebrows, synophrys, anteverted nares, maxillary prognathism, long philtrum, thin lips, and 'carp' mouth, in association with prenatal and postnatal growth retardation, impaired intellectual development, and, in many cases, upper limb anomalies that has material basis in heterozygous mutation in the NIPBL gene, which encodes a component of the cohesin complex, on chromosome 5p13.
Identifier: DOID:0080505
Synonyms: CDLS1
Parent terms: is a autosomal dominant disease; is a Cornelia de Lange syndrome
